# Cancer stem cell, Pancreas

Organism: Homo sapiens
Source: CellMarker 2.0
Tissue: Pancreas
Condition: normal

Marker genes (2):
- LGR5 (leucine rich repeat containing G protein-coupled receptor 5): experiment (PMID 23438436)
- NANOG (Nanog homeobox): experiment (PMID 23438436)

Papers: LGR5 and Nanog identify stem cell signature of pancreas beta cells which initiate pancreatic cancer. Biochemical and biophysical research communications 2013 (PMID 23438436)
